# protein/peptide distribution: abnormal (hydrogen peroxide)

Organism: Saccharomyces cerevisiae S288C
Source: Saccharomyces Genome Database phenotype annotations

Genes whose perturbation gives this phenotype (1):
- ESP1 (separase): conditional, classical genetics, elevated temperature (37°C), remains exclusively nuclear; not translocated to mitochondria in the presence of apoptotic inducer H PMID:18321989

Parent terms: is a protein/peptide distribution: abnormal
